GO term: piRNA transcription
Species: Sus scrofa
Database: Gene Ontology annotations
Description: The cellular synthesis of Piwi-interacting RNA piRNAs, a class of 24- to 30-nucleotide RNA derived from repeat or complex DNA sequence elements and processed by a Dicer-independent mechanism.
Identifier: GO:0140541
Synonyms: Piwi-associated RNA transcription; PIWI-interacting RNA transcription
Parent terms: is a DNA-templated transcription
Aspect: biological process
Evidence codes: IBA biological aspect of ancestor

Genes annotated directly (1):
- BTBD18 (BTB domain containing 18): involved in, IBA
